Organism: Mus musculus
Source: MSigDB 2026.2.Mm, Mammalian Phenotype Ontology

Members (254):
Shroom3, Dnm1l, Ccdc47, Aktip, Pik3cb, Btrc, Cflar, Rnf149, Rnf152, Kif13b, Rheb, Psme3, Lig4, Tnf, Gpx7, Ercc6l, Mrc2, Hmgn1, Jund, Gnl3, Col13a1, Tln2, Sprtn, Vcl, Nbn,
Atm, Strip1, Dcc, Alg2, Wdpcp, Jun, Spp1, Mad2l1bp, P2rx2, Lzts1, Arid5b, Oga, Med31, Nono, Dap3, Raf1, Ppp1r13l, Pole4, Larp4, Med1, Babam2, Itgb1, Nudt2, Kat2a, Plec,
Topors, Brca2, Egfr, Calr, Trim40, Inca1, Pml, Clpp, Casp3, Fadd, Sdc4, Myh9, Ptges3, Rhob, Plp2, Zfp768, Ep300, Lats1, Fbxo4, Apaf1, Nckipsd, Mcm8, Nfkb2, Hint1, Ybx1,
Adamts10, Arhgef7, Fbxo22, Lum, Itga2, Birc6, Lig1, Htatip2, Patz1, Rhbdf2, Mif, Rnf8, Mxra7, Ip6k2, Ccdc8, Pkn2, Fndc3b, Fgfr3, Stip1, Hdgfl2, Tnip1, Ikbkg, Gadd45a, Sertad2, Cdkn2a,
Fzr1, Ikbke, Irak4, Smdt1, Mapkap1, Syne2, Dsg2, Rassf5, Ndrg2, Cbx7, Myc, Rbm3, Skp2, Ing1, Dph1, Ston1, Stag1, Slc7a11, Usp11, Rb1cc1, Cacybp, Shmt2, Coro2b, Dkc1, Rnaseh2b,
Kif18a, Sp2, Cdkn1a, Ager, Mgst2, Mcm4, Skil, Daam1, Mdm2, Sirt2, Tsnax, Casp7, Zyx, Ehd1, Sulf1, Pcbp4, Aurkb, Lmna, Prmt6, Trap1, Cirbp, Npm1, Ptk2, Dok1, Map3k7,
Cyld, Recql, Appl1, Phc2, Lyar, Rb1, Flnb, Rbl1, Arhgap1, Sesn2, Fxn, Ddit3, Glrx3, Ggct, Zfp451, Mtss1, Fanci, Sod1, Fdxr, Usp6nl, Pdgfra, Bub1, S1pr1, Brca1, Slk,
Nupr1, Pdgfrb, Usp22, Tlr4, Hat1, Hspb1, Map3k1, Nfe2l2, Txnrd2, Trp53, Cav1, Fn1, Smarcal1, Hsd11b1, Hus1, Ctc1, Ncoa6, Rapgef1, Ncoa3, Zfand5, Kmt2a, Dlc1, Ppp5c, Gcn1, Ski,
Ncoa4, Acp1, Top1mt, Bcl2l11, Phf14, Igfbp7, Dcun1d1, Plekhn1, Katnb1, Rpl29, Eloa, Pak2, Ddias, Eif3e, Ehd2, Ccdc6, Arhgef28, Mapk3, Tgm2, Ccdc80, Uimc1, Cbx2, Cd44, Itga11, Lrwd1,
Sulf2, Schip1, Rragc, Palld, Rangrf, Sh3glb1, Arpc3, Ikbkb, Postn, Cripto, Txnrd1, Taf4, Nedd4, Sgpl1, Appl2, Mcm9, Atr, Pgp, Coro7, Cmtm4, Cdkn2b, Col17a1, Fscn1, Ube2o, Polb,
Rad54l2, Fen1, BC004004, Wasl

Gene set: MP_ABNORMAL_FIBROBLAST_PHYSIOLOGY
any functional anomaly in the cellular physiological processes carried out by a fibroblast cell population
Exact source: MP:0020414
